APH1A
Homo sapiens, Harmonizome dataset Pathway Commons Protein-Protein Interactions

APH1A gamma secretase subunit. This gene encodes a component of the gamma secretase complex that cleaves integral membrane proteins such as Notch receptors and beta-amyloid precursor protein. The gamma secretase complex contains this gene product, or the paralogous anterior pharynx defective 1 homolog B (APH1B), along with the presenilin, nicastrin, and presenilin enhancer-2 proteins. The precise function of this seven-transmembrane-domain protein is unknown though it is suspected of facilitating the association of nicastrin and presenilin in the gamma secretase complex as well as interacting with substrates of the gamma secretase complex prior to their proteolytic processing. Polymorphisms in a promoter region of this gene have been associated with an increased risk for developing sporadic Alzheimer's disease. Alternative splicing results in multiple protein-coding and non-protein-coding transcript variants. [provided by RefSeq, Aug 2011] (NCBI Entrez Gene Database, 51107)

Link: http://www.ncbi.nlm.nih.gov/gene/51107
Set type: interacting protein
Association: protein-protein associations from low-throughput or high-throughput protein-protein interaction data
Measurement: association by data aggregation

Genes (43):
- APBB1 (amyloid beta precursor protein binding family B member 1)
- ATF4 (activating transcription factor 4)
- BHLHE40 (basic helix-loop-helix family member e40)
- CREB3 (cAMP responsive element binding protein 3)
- CTNNB1 (catenin beta 1)
- DLL1 (delta like canonical Notch ligand 1)
- DTX1 (deltex E3 ubiquitin ligase 1)
- DTX2 (deltex E3 ubiquitin ligase 2)
- DTX4 (deltex E3 ubiquitin ligase 4)
- ELAVL1 (ELAV like RNA binding protein 1)
- EPHB1 (EPH receptor B1)
- EPHB2 (EPH receptor B2)
- EPHB3 (EPH receptor B3)
- EPHB4 (EPH receptor B4)
- EPHB6 (EPH receptor B6)
- ERBB4 (erb-b2 receptor tyrosine kinase 4)
- ERLIN2 (ER lipid raft associated 2)
- GLP1R (glucagon like peptide 1 receptor)
- GPATCH8 (G-patch domain containing 8)
- HES1 (hes family bHLH transcription factor 1)
- HIVEP1 (HIVEP zinc finger 1)
- HNF4A (hepatocyte nuclear factor 4 alpha)
- ITGB3BP (integrin subunit beta 3 binding protein)
- KLF11 (KLF transcription factor 11)
- NCSTN (nicastrin)
- NGF (nerve growth factor)
- NGFR (nerve growth factor receptor)
- NOTCH1 (notch receptor 1)
- NOTCH2 (notch receptor 2)
- NOTCH3 (notch receptor 3)
- NOTCH4 (notch receptor 4)
- PSEN1 (presenilin 1)
- PSEN2 (presenilin 2)
- PSENEN (presenilin enhancer, gamma-secretase subunit)
- RBFOX2 (RNA binding fox-1 homolog 2)
- SDC3 (syndecan 3)
- SORT1 (sortilin 1)
- THPO (thrombopoietin)
- TLE1 (TLE family member 1, transcriptional corepressor)
- TMED10 (transmembrane p24 trafficking protein 10)
- TRAF6 (TNF receptor associated factor 6)
- UBC (ubiquitin C)
- ZNF274 (zinc finger protein 274)
